Set: intracellular glucose homeostasis
Species: Homo sapiens
Database: Harmonizome dataset GO Biological Process Annotations 2025
Link: http://amigo.geneontology.org/amigo/term/GO:0001678
Set type: biological process
Association: gene-biological process associations from curated gene annotations
Measurement: association by literature curation

Genes (48):
HOOK2, SOX4, NGFR, OGT, PRKAA2, XBP1, PCK1, LRRC8D, HOOK3, TAC4, PAX2, ZNF236, ADCY8, UCP2, KCNB1, PCK2, FOXA3, USF2, HIF1A, CARTPT, SLC39A14, FOXK2, CYP7A1, PRKCA, FOXK1,
USF1, RPTOR, FOXO1, NUCKS1, ZBTB20, NR1D1, RACK1, LIN28A, PRKAA1, TRA2B, MAP4K2, ERN1, GAS6, LRRC8A, GPER1, SIRT1, PIK3R2, PIK3R1, UNC13B, MAP4K5, PPARGC1A, IGF1R, HKDC1
